Organism: Rattus norvegicus
Source: miEAA, GO Annotations indirect mature

microRNAs (1):
- rno-miR-200a-3p

microRNA set: glial cell fate determination (GO:0007403)
